Organism: Xenopus laevis
Source: Alliance of Genome Resources disease annotations
Evidence codes: IEA electronic annotation

Associated genes (2):
- csf3.L (colony stimulating factor 3 L homeolog): implicated via orthology, IEA based on CSF3 (Hsa)
- csf3.S (colony stimulating factor 3 S homeolog): implicated via orthology, IEA based on CSF3 (Hsa)

Disease: allergic cutaneous vasculitis
A hypersensitivity vasculitis that results in inflammation of small blood vessels, characterized clinically by palpable purpura, which is a slightly elevated purpuric rash over one or more areas of the skin.
Identifier: DOID:11450
Synonyms: allergic cutaneous angiitides; Allergic Cutaneous Angiitis; allergic cutaneous vasculitides; autoimmune hypersensitivity angiitis; Cutaneous Leukocytoclastic Angiitides; Cutaneous Leukocytoclastic Angiitis
Parent terms: is a skin disease; is a hypersensitivity vasculitis
